Organism: Homo sapiens
Source: Human Protein Atlas

Genes (6):
HPD, TAT, FAH, HGD, PAH, GSTZ1

Gene class: Phenylalanine catabolism
